microRNA set: DCTN1-AS1
Species: Homo sapiens
Database: miEAA, NPInter precursor

microRNAs (1):
- hsa-mir-206
